Pendred syndrome
Xenopus tropicalis, Alliance of Genome Resources disease annotations

A syndrome characterized by bilateral prelingual sensorineural hearing loss and euthyroid goiter and that has material basis in homozygous or compound heterozygous mutation in the SLC26A4 gene on chromosome 7q.

Identifier: DOID:0060744
Synonyms: autosomal recessive sensorineural hearing impairment and goiter; congenital hypothyroidism due to dyshormonogenesis, 2B; deafness with goiter; genetic defect in thyroid hormonogenesis 2B; Goiter-deafness syndrome; PDS
Parent terms: is a autosomal recessive disease; is a familial thyroid dyshormonogenesis; is a sensorineural hearing loss; is a nodular goiter; is a syndrome
Evidence codes: IEA electronic annotation

Associated genes (3):
- slc26a4l (solute carrier family 26 member 4 like): implicated via orthology, IEA based on SLC26A4 (Hsa), Slc26a4 (Mmu)
- slc26a4 (solute carrier family 26 member 4 gene 1): implicated via orthology, IEA based on SLC26A4 (Hsa), Slc26a4 (Mmu)
- foxi1 (forkhead box I1): implicated via orthology, IEA based on Foxi1 (Mmu)
